Organism: Bos taurus
Source: Gene Ontology annotations
Aspect: biological process
Evidence codes: IBA biological aspect of ancestor; IEA electronic annotation; IMP mutant phenotype; ISS sequence or structural similarity

Genes annotated directly (7):
- ADIPOQ (adiponectin, C1Q and collagen domain containing): involved in, ISS
- C1QTNF12 (C1q and TNF related 12): involved in, IBA
- CREBL2 (cAMP responsive element binding protein like 2): involved in, ISS
- ERFE (erythroferrone): involved in, IBA
- IGF1 (insulin like growth factor 1): involved in, IEA; ISS
- PIK3R1 (phosphoinositide-3-kinase regulatory subunit 1): involved in, IMP PMID:8052599
- PTH (parathyroid hormone): involved in, ISS; IEA

Genes annotated directly: involved in, IEA (8):
POU4F2 FGF21 NFE2L2 IRS1 FGF19 AKT1 PRKCI IRS2

GO term: positive regulation of D-glucose import across plasma membrane
Any process that activates or increases the frequency, rate or extent of the import of the hexose monosaccharide glucose into a cell.
Identifier: GO:0046326
Synonyms: positive regulation of glucose import; positive regulation of glucose uptake; up regulation of glucose import; up-regulation of glucose import; upregulation of glucose import
Parent terms: is a positive regulation of D-glucose transmembrane transport; is a regulation of D-glucose import across plasma membrane
Regulates: positively regulates D-glucose import across plasma membrane
